Gene list: Anaplastic ganglioglioma
Species: Homo sapiens
Database: Enrichr library Rare Diseases AutoRIF ARCHS4 Predictions
Set type: genes associated with a disease
Resource: https://amp.pharm.mssm.edu/geneshot/

Genes (200):
SMG5, SNRNP200, RALGDS, CARM1, BCAR1, PRRC2A, ADAMTS7, PTPRS, SMARCD1, PLCB3, EP400, SMARCA4, DPYSL3, LZTS2, PKD1P1, SKI, CHD3, NUMA1, SIN3B, MAPK8IP1, ADD1, SBF1, LRIG1, TBC1D16, DYNLL2,
PLXNB1, PLXNA1, ADGRL1, MTA1, AP2B1, NEO1, KHSRP, SCAF1, NEURL4, TNK2, NISCH, HTT, TRAF7, GTF3C1, PTPN23, ZBTB12, PHRF1, MAZ, EHMT2, UBQLN4, SPTAN1, FUS, MBD3, MTSS2, AGAP1,
APP, DYNC1H1, CEP170B, MINK1, TNPO2, PRR12, ARHGEF17, KIF26A, TMEM259, ACIN1, CSNK1E, DVL3, PKD1, ATXN7L3, FSCN1, C1QL1, NACC1, ATN1, LRP3, PIK3R2, PCDHGC3, CLIP2, SREBF2, SCRIB, GPSM1,
DCAF15, LMNB2, DCHS1, CNOT12, ULK1, HCFC1, EEF2, NSD2, NDST1, CHD4, PLCG1, ILF3, ZSWIM8, MEGF8, ANKRD52, MPRIP, CADM4, SRCAP, HNRNPA0, ITM2C, RTL6, FADS2, PTBP1, NLGN2, PRPF8,
TAOK2, PTMS, UPF1, CCAR2, FAM168B, VAV2, MGRN1, DCTN1, ZC3H7B, BTBD2, TTYH3, LLGL1, TRRAP, ZNF219, RCOR2, WDR6, ANAPC2, ARHGAP33, DGCR2, AP3D1, SEC16A, U2AF2, ZMIZ2, SENP3, ABL1,
RNF40, CELSR3, DAB2IP, ZNF664, UBA1, NELFB, TCF3, GNB1, ZNF358, TNRC18, SH3GLB2, BAG6, DOT1L, FBXL19, GTF2IP4, ACAP3, NT5DC2, RAI1, HIP1R, UBTF, CTB-50L17.10, HNRNPL, DDR1, NCOR2, REPIN1,
SNRNP70, RBM15B, SYMPK, TRIM28, ATXN2L, PLXNB3, INTS1, PACS2, HECTD4, RP11-958N24.1, STRN4, HNRNPUL1, MLLT1, ZMIZ1, HUWE1, HS6ST1, CDC42BPB, GDI1, ERF, PTOV1, KDM5C, FAM168A, GATAD2A, INPPL1, SELENON,
SYNGAP1, CABIN1, AKT1, GTF2I, CHERP, GNA11, PCNX3, CELSR2, GANAB, SFPQ, PRRC2B, B4GALNT4, GPC1, POLR2A, MARCKSL1, DBN1, CNOT3, USP22, REXO1, MTCL2, NOTCH1, SRRM2, ARHGAP35, SGSM2, SF3A2
